Organism: Homo sapiens
Source: Gene Ontology annotations
Aspect: cellular component
Evidence codes: EXP inferred from experiment; IDA direct assay; IEA electronic annotation

Genes annotated directly (7):
- OSBPL10 (oxysterol binding protein like 10): is active in, IDA PMID:36853333 | located in, IDA PMID:36853333; IEA
- OSBPL11 (oxysterol binding protein like 11): is active in, IDA PMID:39106189 | located in, IEA
- OSBP (oxysterol binding protein): is active in, EXP PMID:24209621
- VAPB (VAMP associated protein B and C): is active in, IDA PMID:36853333
- OSBPL9 (oxysterol binding protein like 9): is active in, IDA PMID:36853333; IDA PMID:39106189 | located in, IDA PMID:36853333; IEA
- VAPA (VAMP associated protein A): is active in, IDA PMID:34688657; IDA PMID:39106189
- CERT1 (ceramide transporter 1): is active in, IDA PMID:15596449; IDA PMID:17392267; IDA PMID:39106189

Complexes and other annotated entities (1):
- OSBPL9 (oxysterol binding protein like 9): is active in, IDA PMID:36853333; IDA PMID:39106189 | located in, IDA PMID:36853333; IEA

GO term: endoplasmic reticulum-trans-Golgi network membrane contact site
An organelle membrane contact site between the endoplasmic reticulum (ER) membrane and the trans-Golgi network (TGN) membrane.
Identifier: GO:0160258
Parent terms: is a organelle membrane contact site
